Organism: Rattus norvegicus
Source: Rat Genome Database, Mammalian Phenotype annotations

Genes whose perturbation gives this phenotype (3):
- Gsk3b (glycogen synthase kinase 3 beta): PMID:15073173
- Htt (huntingtin): PMID:25162006
- Faslg (Fas ligand): PMID:15644446

Further genes annotated to more specific terms (4):
- Myo15a (myosin XVA)
- Ngly1 (N-glycanase 1)
- Pde6b (phosphodiesterase 6B)
- Slc9a6 (solute carrier family 9 member A6)

Phenotype: neurodegeneration
a retrogressive impairment of function or destruction of neural tissue
Identifier: MP:0002229
Synonyms: neuronal degeneration
Parent terms: is a abnormal nervous system morphology
Child terms with annotated genes: neuron degeneration (2); axon degeneration (2)
